Melkersson-Rosenthal syndrome
Rattus norvegicus, Alliance of Genome Resources disease annotations

An idiopathic syndrome characterized by one or more of the following; recurrent orofacial swelling, relapsing facial paralysis, and fissured tongue (lingua plicata). The onset is usually in childhood and relapses are common. Cheilitis granulomatosa is a monosymptomatic variant of this condition. (Dermatol Clin 1996 Apr;14(2):371-9; Magalini & Magalini, Dictionary of Medical Syndromes, 4th ed, p531)

Identifier: DOID:1761
Synonyms: cheilitis granulomatosa; Cheilitis Granulomatosa, Facial Neuropathy, Orofacial Edema; cheilitis granulomatosa of Mescher-Melkersson-Rosenthal; Granulomatous Cheilitis; Macrocheilia, Facial Palsy, Edema; Melkerson Rosenthal Syndrome
Parent terms: is a urticaria; is a facial nerve disease; is a cheilitis; is a syndrome
Evidence codes: IEA electronic annotation

Associated genes (1):
- RT1-CE16 (RT1 class I, locus CE16): marker via orthology, IEA based on HLA-A (Hsa)
